Disease: neuronal ceroid lipofuscinosis
Species: Caenorhabditis elegans
Database: Alliance of Genome Resources disease annotations
Description: A group of severe neurodegenerative diseases characterized by intracellular accumulation of autofluorescent wax-like lipid materials (CEROID; LIPOFUSCIN) in neurons. There are several subtypes based on mutations of the various genes, time of disease onset, and severity of the neurological defects such as progressive DEMENTIA; SEIZURES; and visual failure.
Identifier: DOID:14503
Synonyms: Batten Mayou Disease; Ceroid Storage Disease; hereditary ceroid lipofuscinosis; Kuf's disease; Kuf's disease autosomal recessive; Kuf's Diseases
Parent terms: is a Nervous System Heredodegenerative Disorders; is a lipid storage disease
Child terms with annotated genes: neuronal ceroid lipofuscinosis 4 (1); neuronal ceroid lipofuscinosis 1 (4); neuronal ceroid lipofuscinosis 7 (16); neuronal ceroid lipofuscinosis 10 (1); neuronal ceroid lipofuscinosis 13 (1); neuronal ceroid lipofuscinosis 3 (6); neuronal ceroid lipofuscinosis 11 (1)
Evidence codes: IEA electronic annotation; IMP mutant phenotype

Associated genes (16):
- asp-4 (Aspartic protease 4): implicated via orthology, IEA based on cathD (Dme)
- catp-5 (Cation-transporting ATPase;Cation-transporting ATPase catp-5): implicated via orthology, IEA based on YPK9 (Sce)
- catp-6 (Cation-transporting ATPase 13A3;Cation-transporting P-type ATPase N-terminal domain-containing protein;putative cation-transporting ATPase catp-6): implicated via orthology, IEA based on YPK9 (Sce)
- catp-7 (Cation-transporting ATPase): implicated via orthology, IEA based on YPK9 (Sce)
- cln-3.1 (Battenin): implicated, IMP (pk479) PMID:16435200; IMP PMID:16435200
- cln-3.2 (Battenin): implicated, IMP PMID:16435200; IMP (gk41) PMID:16435200
- cln-3.3 (Battenin): implicated, IMP PMID:16435200
- dnj-14 (J domain-containing protein): implicated, IMP (ok237) PMID:24947438; IMP (tm3223) PMID:24947438
- mfsd-10 (Major facilitator superfamily (MFS) profile domain-containing protein): implicated via orthology, IEA based on YCR023C (Sce)
- ppt-1 (Palmitoyl-protein thioesterase 1): implicated, IMP PMID:15672447
- sod-2 (Superoxide dismutase): implicated via orthology, IEA based on SOD2 (Hsa)
- sod-3 (Superoxide dismutase): implicated via orthology, IEA based on SOD2 (Hsa)
- spin-1 (Major facilitator superfamily (MFS) profile domain-containing protein): implicated via orthology, IEA based on spin (Dme)
- spin-2 (Major facilitator superfamily (MFS) profile domain-containing protein): implicated via orthology, IEA based on spin (Dme)
- spin-3 (Major facilitator superfamily (MFS) profile domain-containing protein): implicated via orthology, IEA based on spin (Dme)
- spin-4 (MFS domain-containing protein;Major facilitator superfamily (MFS) profile domain-containing protein): implicated via orthology, IEA based on spin (Dme)

Further genes annotated to more specific terms (20):
- F14D7.6 (MFS domain-containing protein;Major facilitator superfamily (MFS) profile domain-containing protein)
- pgrn-1 (Granulins domain-containing protein)
- srsx-34 (G-protein coupled receptors family 1 profile domain-containing protein;MFS domain-containing protein)
- F52F10.2 (MFS domain-containing protein)
- F58G11.4 (MFS domain-containing protein)
- tag-196 (Cathepsin F)
- sbds-1 (Ribosome maturation protein SBDS)
- sma-6 (Serine/threonine-protein kinase receptor sma-6)
- T28C12.2 (Major facilitator superfamily (MFS) profile domain-containing protein)
- mfsd-8.5 (Major facilitator superfamily (MFS) profile domain-containing protein)
- W01B6.3 (MFS domain-containing protein)
- C25E10.5 (MFS domain-containing protein)
- mfsd-8.4 (MFS domain-containing protein)
- mfsd-8.1 (Major facilitator superfamily (MFS) profile domain-containing protein)
- clh-5 (Chloride channel protein)
- mfsd-8.3 (MFS domain-containing protein;Major facilitator superfamily (MFS) profile domain-containing protein)
- mfsd-8.2 (Major facilitator superfamily (MFS) profile domain-containing protein)
- T28C12.1 (Major facilitator superfamily (MFS) profile domain-containing protein)
- C25E10.4 (MFS domain-containing protein)
- W03C9.6 (MFS domain-containing protein)
